protein tag activity
Aspergillus nidulans FGSC A4, Gene Ontology annotations

A molecular function exhibited by a protein that is covalently attached (AKA tagged or conjugated) to another protein where it acts as a marker, recognized by the cellular apparatus to target the tagged protein for some cellular process such as modification, sequestration, transport or degradation.

Identifier: GO:0031386
Synonyms: protein tag; ubiquitin-like protein modifier
Parent terms: is a molecular tag activity
Aspect: molecular function
Evidence codes: IBA biological aspect of ancestor; IEA electronic annotation; ISA sequence alignment

Genes annotated directly (5):
- ANIA_02000 (ubiquitin): enables, IBA; ISA PMID:10684969
- ANIA_04872 (ubiquitin-ribosomal 40S subunit protein S31 fusion protein): enables, IBA; ISA PMID:10684969
- ANIA_06179 (NEDD8 family protein RUB1): enables, IBA; IEA
- atg12: enables, IBA
- sumO (SUMO family protein SMT3): enables, IBA; ISA PMID:18262811
